Gene list: Human T-cell leukemia virus type 1
Species: Homo sapiens
Database: Enrichr library Rare Diseases GeneRIF ARCHS4 Predictions
Set type: genes associated with a disease
Resource: https://www.ncbi.nlm.nih.gov/gene/about-generif

Genes (200):
RNF19B, DNM2, MYO1F, IL10RA, TGFB1, CARMIL2, RAPGEF1, CYBA, TMC6, KLF13, FBRS, DENND1C, ARHGEF1, SHKBP1, PLCB2, LSP1, ARHGAP4, FMNL1, CCDC88B, ARID5A, IKZF1, DHX58, ADAR, FNBP1, CD4,
AOAH, PPM1M, APBB1IP, OAS2, NLRC5, HCLS1, CD53, SPI1, GNAI2, LGALS9, GRK2, ANAPC2, NFKBIE, RASAL3, CSK, HLA-A, TNFRSF14, IL17RA, STAT5A, EML3, SIPA1, NFKB2, GMIP, TCIRG1, DOCK8,
RHOG, TRIM25, TRAPPC10, RNF213, HELZ2, ARAP1, PTPN6, ELL, ADAM8, EHD1, NFKB1, ELF4, UNC13D, ANXA11, TRAF1, PTK2B, SH3BP1, NADK, NOD2, DOCK2, MYO1G, RUNX3, ARHGAP25, OSCAR, TNIP1,
RASSF5, NCF2, CMTR1, MSN, MAPKAPK2, HLA-B, TICAM1, JAK3, ZC3H12A, SELPLG, MCL1, PPP1R18, TMC8, GAK, CARD11, CHST11, VAV1, ABCA7, TAP1, MOB3A, ITGAL, AKNA, LAPTM5, KDM2A, VASP,
IL4R, CD48, RPS6KA1, ADCY7, IRF5, APOBR, STK10, MAN2B1, RIN3, IL16, LITAF, IRF9, STAT5B, CDC42SE1, NCKAP1L, LYN, ETS1, LCP2, SEPTIN9, NCF1B, ITGAX, LCP1, NCF1C, ISY1-RAB43, SUN2,
PARVG, RAC2, NCF1, AP5B1, HLA-E, CYTH4, WIPF1, ARHGAP45, TFEB, BCL3, PRKCD, ARHGEF2, GBP2, TEP1, TLN1, EFHD2, PPP6R1, NBEAL2, CORO1A, PIK3CD, CSF2RB, OGFR, WAS, PARP10, MYO9B,
TYMP, PLEKHO2, ADGRE5, SLC15A3, MGAT1, TNFRSF1B, STXBP2, MLLT6, XPO6, PACS1, CYTH1, THEMIS2, TMEM127, STAT6, TYK2, ARRB2, UNC93B1, RELB, CRTC2, SMAP2, FGR, PILRA, LILRB3, IRF1, GRK6,
GRAMD1A, ARHGAP27, UBALD2, MX2, ARHGAP30, RAB35, STX11, TNFAIP2, PARP14, EHBP1L1, STK40, KHNYN, NINJ1, GPSM3, LILRB2, PSD4, PRMT2IP, DENND4B, RELT, SBNO2, SASH3, LRCH4, PIM3, HCK, PIK3R5
